Organism: Danio rerio
Source: Alliance of Genome Resources disease annotations
Evidence codes: IEA electronic annotation

Associated genes (371):
- abcb4: marker via orthology, IEA based on ABCB1 (Hsa)
- ace (angiotensin I converting enzyme (peptidyl-dipeptidase A) 1): implicated via orthology, IEA based on ACE (Hsa)
- acsl3a (acyl-CoA synthetase long chain family member 3a): implicated via orthology, IEA based on ACSL3 (Hsa)
- acsl3b: implicated via orthology, IEA based on ACSL3 (Hsa)
- ada: implicated via orthology, IEA based on ADA (Hsa)
- adam19a: implicated via orthology, IEA based on ADAM33 (Hsa); IEA based on ADAM33 (Hsa), Adam33 (Mmu) | marker via orthology, IEA based on ADAM33 (Hsa)
- adam8a: marker via orthology, IEA based on ADAM8 (Hsa)
- adam8b: marker via orthology, IEA based on ADAM8 (Hsa)
- adamtsl7: implicated via orthology, IEA based on THSD4 (Hsa)
- adcy9a: implicated via orthology, IEA based on ADCY9 (Hsa)
- adh5: marker via orthology, IEA based on ADH5 (Hsa) | implicated via orthology, IEA based on ADH5 (Hsa)
- adora1b: implicated via orthology, IEA based on ADORA1 (Hsa)
- adora2aa (adenosine A2a receptor a): implicated via orthology, IEA based on ADORA2A (Hsa)
- adora2ab: implicated via orthology, IEA based on ADORA2A (Hsa)
- adra1ba: implicated via orthology, IEA based on ADRA1B (Hsa)
- adra1bb (adrenoceptor alpha 1Bb): implicated via orthology, IEA based on ADRA1B (Hsa)
- adrb2a: implicated via orthology, IEA based on ADRB2 (Hsa)
- adrb2b: implicated via orthology, IEA based on ADRB2 (Hsa)
- agtr1b: implicated via orthology, IEA based on Agtr1a (Rno)
- agtr2: marker via orthology, IEA based on Agtr2 (Rno)
- alox5a: implicated via orthology, IEA based on ALOX5 (Hsa)
- alox5ap: implicated via orthology, IEA based on ALOX5AP (Hsa)
- alox5b.1: implicated via orthology, IEA based on ALOX5 (Hsa)
- alox5b.2: implicated via orthology, IEA based on ALOX5 (Hsa)
- alox5b.3: implicated via orthology, IEA based on ALOX5 (Hsa)
- ambp: marker via orthology, IEA based on AMBP (Hsa)
- apcs: marker via orthology, IEA based on CRP (Hsa)
- arg1: implicated via orthology, IEA based on ARG1 (Hsa)
- arg2: implicated via orthology, IEA based on ARG2 (Hsa)
- bdkrb2: implicated via orthology, IEA based on BDKRB2 (Hsa); IEA based on BDKRB2 (Hsa), Bdkrb2 (Rno) | marker via orthology, IEA based on BDKRB2 (Hsa)
- bdnf: implicated via orthology, IEA based on BDNF (Hsa)
- bmpr1ba (bone morphogenetic protein receptor type 1Ba): marker via orthology, IEA based on BMPR1B (Hsa)
- bmpr1bb: marker via orthology, IEA based on BMPR1B (Hsa)
- bmpr2a: marker via orthology, IEA based on BMPR2 (Hsa)
- bmpr2b: marker via orthology, IEA based on BMPR2 (Hsa)
- c3a.1 (complement C3a, tandem duplicate 1): marker via orthology, IEA based on C3 (Hsa)
- c3a.2: marker via orthology, IEA based on C3 (Hsa)
- c3a.3: marker via orthology, IEA based on C3 (Hsa)
- c3a.4: marker via orthology, IEA based on C3 (Hsa)
- c3a.6: marker via orthology, IEA based on C3 (Hsa)
- c3b.1: marker via orthology, IEA based on C3 (Hsa)
- c3b.2: marker via orthology, IEA based on C3 (Hsa)
- c5: marker via orthology, IEA based on C5 (Hsa) | implicated via orthology, IEA based on C5 (Hsa)
- c5ar1: marker via orthology, IEA based on C5AR1 (Hsa); IEA based on C5ar1 (Rno)
- ca10a (carbonic anhydrase 10 (inactive)a): implicated via orthology, IEA based on CA10 (Hsa)
- ca10b: implicated via orthology, IEA based on CA10 (Hsa)
- carm1: marker via orthology, IEA based on Carm1 (Rno)
- caspa: marker via orthology, IEA based on CASP1 (Hsa)
- cat: implicated via orthology, IEA based on CAT (Hsa) | marker via orthology, IEA based on CAT (Hsa)
- ccl19a.1 (C-C motif chemokine ligand 19a, tandem duplicate 1): marker via orthology, IEA based on CCL19 (Hsa)
- ccl19a.2 (C-C motif chemokine ligand 19a, tandem duplicate 2): marker via orthology, IEA based on CCL19 (Hsa)
- ccl19b: marker via orthology, IEA based on CCL19 (Hsa)
- ccl20a.3: marker via orthology, IEA based on CCL20 (Hsa)
- ccl20a.4: marker via orthology, IEA based on CCL20 (Hsa)
- ccl20b: marker via orthology, IEA based on CCL20 (Hsa)
- ccl20l: marker via orthology, IEA based on CCL20 (Hsa)
- ccl27a: marker via orthology, IEA based on CCL27 (Hsa)
- ccl27b: marker via orthology, IEA based on CCL27 (Hsa)
- ccl35.1: implicated via orthology, IEA based on CCL5 (Hsa) | marker via orthology, IEA based on CCL4 (Hsa), CCL5 (Hsa), Ccl5 (Rno)
- ccl35.2 (chemokine (C-C motif) ligand 35, duplicate 2): implicated via orthology, IEA based on Ccl11 (Rno); IEA based on CCL5 (Hsa) | marker via orthology, IEA based on CCL4 (Hsa), CCL5 (Hsa), Ccl11 (Rno), Ccl2 (Rno), Ccl5 (Rno)
- ccl38.1: implicated via orthology, IEA based on CCL2 (Hsa), Ccl11 (Rno) | marker via orthology, IEA based on CCL2 (Hsa); IEA based on CCL2 (Hsa), CCL7 (Hsa), Ccl11 (Rno), Ccl2 (Rno)
- ccl38.6: marker via orthology, IEA based on CCL11 (Hsa), CCL2 (Hsa), CCL7 (Hsa), Ccl11 (Rno), Ccl2 (Rno); IEA based on CCL11 (Hsa), CCL2 (Hsa) | implicated via orthology, IEA based on CCL11 (Hsa), CCL2 (Hsa), Ccl11 (Rno); IEA based on CCL11 (Hsa)
- ccl39.6: marker via orthology, IEA based on CCL22 (Hsa)
- ccr11.1: marker via orthology, IEA based on CCR3 (Hsa), CCR5 (Hsa), Ccr4 (Rno) | implicated via orthology, IEA based on CCR2 (Hsa), CCR3 (Hsa), CCR5 (Hsa), Ccr3 (Rno); IEA based on CCR2 (Hsa)
- ccr2: implicated via orthology, IEA based on CCR2 (Hsa); IEA based on CCR2 (Hsa), CCR5 (Hsa), CX3CR1 (Hsa) | marker via orthology, IEA based on CCR5 (Hsa)
- cd209: marker via orthology, IEA based on CD209 (Hsa)
- cd28: marker via orthology, IEA based on CD28 (Hsa), CTLA4 (Hsa); IEA based on CTLA4 (Hsa) | implicated via orthology, IEA based on CTLA4 (Hsa)
- cd40 (CD40 molecule, TNF receptor superfamily member 5): marker via orthology, IEA based on CD40 (Hsa), Cd40 (Rno)
- cd86: implicated via orthology, IEA based on CD86 (Hsa)
- cdh1: implicated via orthology, IEA based on CDH1 (Hsa)
- cftr: implicated via orthology, IEA based on CFTR (Hsa)
- chata: marker via orthology, IEA based on Chat (Rno)
- chia.1: implicated via orthology, IEA based on CHIT1 (Hsa)
- chia.2: implicated via orthology, IEA based on CHIA (Hsa), CHIT1 (Hsa) | marker via orthology, IEA based on CHIA (Hsa)
- chia.3: implicated via orthology, IEA based on CHIA (Hsa), CHIT1 (Hsa) | marker via orthology, IEA based on CHIA (Hsa)
- chia.4: implicated via orthology, IEA based on CHIA (Hsa), CHIT1 (Hsa) | marker via orthology, IEA based on CHIA (Hsa)
- chia.5: implicated via orthology, IEA based on CHIA (Hsa), CHIT1 (Hsa) | marker via orthology, IEA based on CHIA (Hsa)
- chm: implicated via orthology, IEA based on CHML (Hsa)
- chrm1a (cholinergic receptor, muscarinic 1a): implicated via orthology, IEA based on CHRM1 (Hsa)
- chrm1b: implicated via orthology, IEA based on CHRM1 (Hsa)
- chrm2a (cholinergic receptor, muscarinic 2a): implicated via orthology, IEA based on CHRM2 (Hsa)
- chrm2b: implicated via orthology, IEA based on CHRM2 (Hsa)
- chrm3a: marker via orthology, IEA based on CHRM3 (Hsa)
- chrm3b (cholinergic receptor, muscarinic 3b): marker via orthology, IEA based on CHRM3 (Hsa)
- chrna2a (cholinergic receptor nicotinic alpha 2a subunit): implicated via orthology, IEA based on CHRNA2 (Hsa)
- chrna2b: implicated via orthology, IEA based on CHRNA2 (Hsa)
- clca1: implicated via orthology, IEA based on CLCA1 (Hsa)
- clca5.2: implicated via orthology, IEA based on CLCA1 (Hsa)
- clec16a: marker via orthology, IEA based on CLEC16A (Hsa)
- cmtr1: marker via orthology, IEA based on CMTR1 (Hsa)
- col6a4a: implicated via orthology, IEA based on COL6A5 (Hsa)
- crhr1: implicated via orthology, IEA based on CRHR1 (Hsa)
- crhr2: implicated via orthology, IEA based on CRHR2 (Hsa)
- crlf2: marker via orthology, IEA based on CRLF2 (Hsa)
- crp3 (C-reactive protein 3): marker via orthology, IEA based on CRP (Hsa)
- crp4: marker via orthology, IEA based on CRP (Hsa)
- crp5: marker via orthology, IEA based on CRP (Hsa)
- crp6: marker via orthology, IEA based on CRP (Hsa)
- crp7: marker via orthology, IEA based on CRP (Hsa)
- csf2rb: implicated via orthology, IEA based on Csf2rb (Rno)
- csf3a: implicated via orthology, IEA based on CSF3 (Hsa)
- csf3b: implicated via orthology, IEA based on CSF3 (Hsa)
- ctss1 (cathepsin S, ortholog 1): implicated via orthology, IEA based on CTSS (Hsa) | marker via orthology, IEA based on CTSS (Hsa)
- ctss2.1: marker via orthology, IEA based on CTSS (Hsa) | implicated via orthology, IEA based on CTSS (Hsa)
- ctss2.2: implicated via orthology, IEA based on CTSS (Hsa) | marker via orthology, IEA based on CTSS (Hsa)
- ctssl: implicated via orthology, IEA based on CTSS (Hsa) | marker via orthology, IEA based on CTSS (Hsa)
- cttn: implicated via orthology, IEA based on CTTN (Hsa)
- cxcl14: implicated via orthology, IEA based on CXCL14 (Hsa)
- cxcl8b.3: marker via orthology, IEA based on CXCL1 (Hsa)
- cxcr3.1 (C-X-C motif chemokine receptor 3, tandem duplicate 1): implicated via orthology, IEA based on CXCR3 (Hsa) | marker via orthology, IEA based on CXCR3 (Hsa)
- cxcr3.2: marker via orthology, IEA based on CXCR3 (Hsa) | implicated via orthology, IEA based on CXCR3 (Hsa)
- cxcr3.3: implicated via orthology, IEA based on CXCR3 (Hsa) | marker via orthology, IEA based on CXCR3 (Hsa)
- cyba: implicated via orthology, IEA based on CYBA (Hsa)
- cyp24a1: marker via orthology, IEA based on CYP24A1 (Hsa)
- cyp27b1: implicated via orthology, IEA based on CYP27B1 (Hsa) | marker via orthology, IEA based on CYP27B1 (Hsa)
- cyp2r1 (cytochrome P450 family 2 subfamily R member 1): marker via orthology, IEA based on CYP2R1 (Hsa) | implicated via orthology, IEA based on CYP2R1 (Hsa)
- cyp2y3 (cytochrome P450, family 2, subfamily Y, polypeptide 3): marker via orthology, IEA based on CYP2E1 (Hsa)
- cysltr1: marker via orthology, IEA based on CYSLTR1 (Hsa) | implicated via orthology, IEA based on CYSLTR1 (Hsa)
- cysltr2a: implicated via orthology, IEA based on CYSLTR2 (Hsa)
- cysltr2b (cysteinyl leukotriene receptor 2b): implicated via orthology, IEA based on CYSLTR2 (Hsa)
- dcn: marker via orthology, IEA based on Dcn (Rno)
- dennd1b: implicated via orthology, IEA based on DENND1B (Hsa)
- edn1: implicated via orthology, IEA based on EDN1 (Hsa)
- ednrba: marker via orthology, IEA based on Ednrb (Rno) | implicated via orthology, IEA based on EDNRB (Hsa)
- ednrbb: implicated via orthology, IEA based on EDNRB (Hsa) | marker via orthology, IEA based on Ednrb (Rno)
- egfra (epidermal growth factor receptor a (erythroblastic leukemia viral (v-erb-b) oncogene homolog, avian)): marker via orthology, IEA based on EGFR (Hsa); IEA based on Egfr (Rno)
- egfrb: marker via orthology, IEA based on EGFR (Hsa)
- egr1: implicated via orthology, IEA based on EGR1 (Hsa)
- ehf: implicated via orthology, IEA based on EHF (Hsa)
- elp1: implicated via orthology, IEA based on ELP1 (Hsa)
- emsy: implicated via orthology, IEA based on EMSY (Hsa)
- ephx1 (epoxide hydrolase 1, microsomal (xenobiotic)): implicated via orthology, IEA based on EPHX1 (Hsa)
- ephx5: implicated via orthology, IEA based on EPHX1 (Hsa)
- epx: marker via orthology, IEA based on MPO (Hsa) | implicated via orthology, IEA based on MPO (Hsa)
- esr2a: marker via orthology, IEA based on Esr2 (Rno)
- esr2b: marker via orthology, IEA based on Esr2 (Rno)
- f2 (coagulation factor II, thrombin): marker via orthology, IEA based on F2 (Hsa)
- f2rl1.1: implicated via orthology, IEA based on F2RL1 (Hsa)
- f2rl1.2: implicated via orthology, IEA based on F2RL1 (Hsa)
- f7: implicated via orthology, IEA based on F7 (Rno)
- f7i: implicated via orthology, IEA based on F7 (Rno)
- fas: marker via orthology, IEA based on Fas (Rno)
- frmd6: implicated via orthology, IEA based on FRMD6 (Hsa)
- fyna: implicated via orthology, IEA based on FYN (Hsa)
- fynb: implicated via orthology, IEA based on FYN (Hsa)
- gata3: marker via orthology, IEA based on GATA3 (Hsa), Gata3 (Rno); IEA based on GATA3 (Hsa)
- gbgt1l1 (globoside alpha-1,3-N-acetylgalactosaminyltransferase 1, like 1): implicated via orthology, IEA based on ABO (Hsa)
- gbgt1l9: implicated via orthology, IEA based on ABO (Hsa)
- gc: marker via orthology, IEA based on GC (Hsa) | implicated via orthology, IEA based on GC (Hsa)
- glcci1a: implicated via orthology, IEA based on GLCCI1 (Hsa) | marker via orthology, IEA based on GLCCI1 (Hsa)
- gsta.1: implicated via orthology, IEA based on GSTA1 (Hsa)
- gstm.1: marker via orthology, IEA based on GSTM3 (Hsa) | implicated via orthology, IEA based on GSTM1 (Hsa); IEA based on GSTM1 (Hsa), GSTM3 (Hsa)
- gstm.2: marker via orthology, IEA based on GSTM3 (Hsa) | implicated via orthology, IEA based on GSTM1 (Hsa); IEA based on GSTM1 (Hsa), GSTM3 (Hsa)
- gsto2: implicated via orthology, IEA based on GSTO2 (Hsa)
- gstp1.1: implicated via orthology, IEA based on GSTP1 (Hsa)
- gstp1.2: implicated via orthology, IEA based on GSTP1 (Hsa)
- gstt1a: implicated via orthology, IEA based on GSTT1 (Hsa)
- gstt1b: implicated via orthology, IEA based on GSTT1 (Hsa)
- gzm3.2: marker via orthology, IEA based on CMA1 (Hsa) | implicated via orthology, IEA based on CMA1 (Hsa)
- havcr1: marker via orthology, IEA based on HAVCR1 (Hsa)
- hbl1 (hexose-binding lectin 1): implicated via orthology, IEA based on MBL2 (Hsa)
- hbl2: implicated via orthology, IEA based on MBL2 (Hsa)
- hbl4: implicated via orthology, IEA based on MBL2 (Hsa)
- hdc: implicated via orthology, IEA based on HDC (Hsa)
- hivep2a: implicated via orthology, IEA based on HIVEP2 (Hsa)
- hivep2b: implicated via orthology, IEA based on HIVEP2 (Hsa)
- hmgcra: implicated via orthology, IEA based on HMGCR (Hsa)
- hmgcrb: implicated via orthology, IEA based on HMGCR (Hsa)
- hmox1a: marker via orthology, IEA based on HMOX1 (Hsa)
- hmox1b: marker via orthology, IEA based on HMOX1 (Hsa)
- hnmt (histamine N-methyltransferase): implicated via orthology, IEA based on HNMT (Hsa)
- hp (haptoglobin): marker via orthology, IEA based on HP (Hsa)
- hrh1: marker via orthology, IEA based on HRH1 (Hsa)
- htr2cl1: implicated via orthology, IEA based on HTR2C (Hsa)
- htr2cl2: implicated via orthology, IEA based on HTR2C (Hsa)
- htr4: implicated via orthology, IEA based on HTR4 (Hsa)
- icam3: marker via orthology, IEA based on ICAM1 (Hsa), Icam1 (Rno)
- ifng1: marker via orthology, IEA based on IFNG (Hsa)
- ifng1r: marker via orthology, IEA based on IFNG (Hsa)
- ifngr1l: implicated via orthology, IEA based on IFNGR1 (Hsa)
- il10: implicated via orthology, IEA based on Il10 (Rno); IEA based on IL10 (Hsa) | marker via orthology, IEA based on IL10 (Hsa), Il10 (Rno)
- il12ba: implicated via orthology, IEA based on IL12B (Hsa)
- il12bb: implicated via orthology, IEA based on IL12B (Hsa)
- il12rb1: marker via orthology, IEA based on IL12RB1 (Hsa)
- il13: marker via orthology, IEA based on IL13 (Hsa) | implicated via orthology, IEA based on IL13 (Hsa)
- il13ra1: implicated via orthology, IEA based on IL13RA1 (Hsa)
- il13ra2: marker via orthology, IEA based on IL13RA2 (Hsa)
- il15: implicated via orthology, IEA based on IL15 (Hsa)
- il16: implicated via orthology, IEA based on IL16 (Hsa) | marker via orthology, IEA based on IL16 (Hsa)
- il17a/f1: implicated via orthology, IEA based on IL17F (Hsa); IEA based on IL17A (Hsa), IL17F (Hsa); IEA based on IL17A (Hsa) | marker via orthology, IEA based on IL17A (Hsa), IL17F (Hsa), Il17a (Rno), Il17f (Rno); IEA based on IL17A (Hsa), IL17F (Hsa)
- il17a/f2: marker via orthology, IEA based on Il17a (Rno)
- il17a/f3: marker via orthology, IEA based on IL17A (Hsa), IL17F (Hsa); IEA based on IL17A (Hsa), IL17F (Hsa), Il17a (Rno), Il17f (Rno) | implicated via orthology, IEA based on IL17A (Hsa); IEA based on IL17A (Hsa), IL17F (Hsa); IEA based on IL17F (Hsa)
- il1b (interleukin 1, beta): implicated via orthology, IEA based on IL1B (Hsa) | marker via orthology, IEA based on IL1B (Hsa), Il1b (Rno)
- il1fma: marker via orthology, IEA based on IL1RN (Hsa) | implicated via orthology, IEA based on IL1RN (Hsa)
- il1rl1: implicated via orthology, IEA based on IL1RL1 (Hsa)
- il20: marker via orthology, IEA based on IL19 (Hsa)
- il21: implicated via orthology, IEA based on IL21 (Hsa)
- il22: marker via orthology, IEA based on IL22 (Hsa)
- il2rb: implicated via orthology, IEA based on IL2RB (Hsa)
- il4: implicated via orthology, IEA based on IL4 (Hsa)
- il4r.1: implicated via orthology, IEA based on IL4R (Hsa); IEA based on IL4R (Hsa), Il4ra (Mmu) | marker via orthology, IEA based on IL4R (Hsa)
- il4r.2 (interleukin 4 receptor, tandem duplicate 2): implicated via orthology, IEA based on Il4ra (Mmu)
- il6: marker via orthology, IEA based on IL6 (Hsa), Il6 (Rno)
- insig2 (insulin induced gene 2): implicated via orthology, IEA based on INSIG2 (Hsa)
- irak1: implicated via orthology, IEA based on IRAK1 (Hsa)
- irak3: implicated via orthology, IEA based on IRAK3 (Hsa)
- irak4: implicated via orthology, IEA based on IRAK4 (Hsa)
- irf1a (interferon regulatory factor 1a): implicated via orthology, IEA based on IRF1 (Hsa)
- irf1b: implicated via orthology, IEA based on IRF1 (Hsa)
- itgb3a (integrin subunit beta 3a): implicated via orthology, IEA based on ITGB3 (Hsa)
- itgb3b: implicated via orthology, IEA based on ITGB3 (Hsa)
- itgb6: implicated via orthology, IEA based on Itgb6 (Mmu)
- itpr1a: implicated via orthology, IEA based on Itpr1 (Rno)
- itpr1b: implicated via orthology, IEA based on Itpr1 (Rno)
- kdr: marker via orthology, IEA based on KDR (Hsa)
- kif3a: marker via orthology, IEA based on KIF3A (Hsa) | implicated via orthology, IEA based on KIF3A (Hsa)
- lepa (leptin a): marker via orthology, IEA based on LEP (Hsa)
- lepb: marker via orthology, IEA based on LEP (Hsa)
- lgals3a: implicated via orthology, IEA based on LGALS3 (Hsa)
- lgals3b: implicated via orthology, IEA based on LGALS3 (Hsa)
- lrrc32: marker via orthology, IEA based on LRRC32 (Hsa)
- lta: implicated via orthology, IEA based on LTA (Hsa)
- lta4h: marker via orthology, IEA based on LTA4H (Hsa), Lta4h (Rno)
- ltb4r: implicated via orthology, IEA based on LTB4R (Hsa)
- ltc4s: implicated via orthology, IEA based on LTC4S (Hsa)
- mbl2: marker via orthology, IEA based on SFTPD (Hsa), Sftpd (Rno) | implicated via orthology, IEA based on MBL2 (Hsa); IEA based on MBL2 (Hsa), SFTPD (Hsa)
- mhc1uba (major histocompatibility complex class I UBA): implicated via orthology, IEA based on HLA-B (Hsa), HLA-G (Hsa); IEA based on HLA-G (Hsa)
- mhc1uma: implicated via orthology, IEA based on HLA-B (Hsa), HLA-G (Hsa); IEA based on HLA-G (Hsa)
- mhc1zba: implicated via orthology, IEA based on HLA-G (Hsa); IEA based on HLA-B (Hsa), HLA-G (Hsa)
- mhc1zca: implicated via orthology, IEA based on HLA-B (Hsa), HLA-G (Hsa); IEA based on HLA-G (Hsa)
- mhc1zda: implicated via orthology, IEA based on HLA-B (Hsa), HLA-G (Hsa); IEA based on HLA-G (Hsa)
- mhc1zea: implicated via orthology, IEA based on HLA-G (Hsa); IEA based on HLA-B (Hsa), HLA-G (Hsa)
- mhc1zfa (major histocompatibility complex class I ZFA): implicated via orthology, IEA based on HLA-B (Hsa), HLA-G (Hsa); IEA based on HLA-G (Hsa)
- mhc1zja (major histocompatibility complex class I ZJA): implicated via orthology, IEA based on HLA-B (Hsa), HLA-G (Hsa); IEA based on HLA-G (Hsa)
- mhc2d8.45b1: implicated via orthology, IEA based on HLA-DRB1 (Hsa); IEA based on HLA-DPB1 (Hsa), HLA-DQB1 (Hsa), HLA-DRB1 (Hsa), HLA-DRB3 (Hs; IEA based on HLA-DPB1 (Hsa), HLA-DQB1 (Hsa), HLA-DRB1 (Hsa); 1 more
- mhc2daa: implicated via orthology, IEA based on HLA-DQA2 (Hsa); IEA based on HLA-DQA1 (Hsa)
- mhc2dab: implicated via orthology, IEA based on HLA-DPB1 (Hsa), HLA-DQB1 (Hsa), HLA-DRB1 (Hsa); IEA based on HLA-DRB1 (Hsa); IEA based on HLA-DPB1 (Hsa), HLA-DQB1 (Hsa), HLA-DRB1 (Hsa), HLA-DRB3 (Hs; 1 more
- mhc2dbb: implicated via orthology, IEA based on HLA-DRB1 (Hsa); IEA based on HLA-DPB1 (Hsa), HLA-DQB1 (Hsa), HLA-DRB1 (Hsa), HLA-DRB3 (Hs; IEA based on HLA-DQB1 (Hsa); 1 more
- mhc2dcb: implicated via orthology, IEA based on HLA-DRB1 (Hsa); IEA based on HLA-DPB1 (Hsa), HLA-DQB1 (Hsa), HLA-DRB1 (Hsa), HLA-DRB3 (Hs; IEA based on HLA-DPB1 (Hsa), HLA-DQB1 (Hsa), HLA-DRB1 (Hsa); 1 more
- mhc2dga: implicated via orthology, IEA based on HLA-DQA1 (Hsa); IEA based on HLA-DPA1 (Hsa), HLA-DQA2 (Hsa), HLA-DRA (Hsa)
- mhc2dgb: implicated via orthology, IEA based on HLA-DRB1 (Hsa); IEA based on HLA-DQB1 (Hsa); IEA based on HLA-DPB1 (Hsa), HLA-DQB1 (Hsa), HLA-DRB1 (Hsa), HLA-DRB3 (Hs; 1 more
- mif: implicated via orthology, IEA based on MIF (Hsa); IEA based on MIF (Hsa), Mif (Rno) | marker via orthology, IEA based on MIF (Hsa)
- mmp9: marker via orthology, IEA based on MMP9 (Hsa), Mmp9 (Rno) | implicated via orthology, IEA based on MMP9 (Hsa)
- mpx: implicated via orthology, IEA based on EPX (Hsa); IEA based on MPO (Hsa) | marker via orthology, IEA based on EPX (Hsa); IEA based on EPX (Hsa), MPO (Hsa)
- ms4a17a.11: implicated via orthology, IEA based on MS4A2 (Hsa)
- mthfr: implicated via orthology, IEA based on MTHFR (Hsa)
- muc2.1: implicated via orthology, IEA based on MUC2 (Hsa)
- muc5d: marker via orthology, IEA based on MUC5AC (Hsa), MUC5B (Hsa)
- mylka: implicated via orthology, IEA based on MYLK (Hsa)
- mylkb (myosin light chain kinase b): implicated via orthology, IEA based on MYLK (Hsa)
- nfe2l2a: marker via orthology, IEA based on NFE2L2 (Hsa)
- nfe2l2b: marker via orthology, IEA based on NFE2L2 (Hsa)
- ngfa: marker via orthology, IEA based on NGF (Hsa) | implicated via orthology, IEA based on NGF (Hsa)
- ngfb: marker via orthology, IEA based on NGF (Hsa) | implicated via orthology, IEA based on NGF (Hsa)
- nod1: implicated via orthology, IEA based on NOD1 (Hsa)
- nod2: implicated via orthology, IEA based on NOD2 (Hsa)
- nos1: implicated via orthology, IEA based on NOS1 (Hsa)
- nos2a: implicated via orthology, IEA based on NOS2 (Hsa) | marker via orthology, IEA based on NOS2 (Hsa), Nos2 (Rno)
- nos2b: marker via orthology, IEA based on NOS2 (Hsa), Nos2 (Rno) | implicated via orthology, IEA based on NOS2 (Hsa)
- nqo1: implicated via orthology, IEA based on NQO1 (Hsa)
- nr3c1: implicated via orthology, IEA based on NR3C1 (Hsa); IEA based on NR3C1 (Hsa), Nr3c1 (Rno) | marker via orthology, IEA based on NR3C1 (Hsa)
- ntf3: implicated via orthology, IEA based on NTF3 (Hsa)
- ormdl1: implicated via orthology, IEA based on ORM2 (Sce), ORMDL (Dme)
- ormdl2: implicated via orthology, IEA based on ORM2 (Sce), ORMDL (Dme)
- ormdl3: implicated via orthology, IEA based on ORM2 (Sce), ORMDL (Dme), ORMDL3 (Hsa) | marker via orthology, IEA based on ORMDL3 (Hsa)
- p2ry12: implicated via orthology, IEA based on P2RY12 (Hsa)
- parp1: implicated via orthology, IEA based on PARP1 (Hsa)
- pcdh1a: implicated via orthology, IEA based on PCDH1 (Hsa) | marker via orthology, IEA based on PCDH1 (Hsa)
- pcdh1b: marker via orthology, IEA based on PCDH1 (Hsa) | implicated via orthology, IEA based on PCDH1 (Hsa)
- pde4d: implicated via orthology, IEA based on PDE4D (Hsa)
- pdgfba: implicated via orthology, IEA based on Pdgfb (Rno)
- pdgfbb (platelet derived growth factor subunit Bb): implicated via orthology, IEA based on Pdgfb (Rno)
- pgfa: implicated via orthology, IEA based on PGF (Hsa)
- pgfb (placental growth factor b): implicated via orthology, IEA based on PGF (Hsa)
- phf11: implicated via orthology, IEA based on PHF11 (Hsa)
- pid1: implicated via orthology, IEA based on PID1 (Hsa)
- pin1: implicated via orthology, IEA based on Pin1 (Rno)
- pla2g4aa: marker via orthology, IEA based on Pla2g4a (Rno)
- pla2g4ab: marker via orthology, IEA based on Pla2g4a (Rno)
- pla2g7: implicated via orthology, IEA based on PLA2G7 (Hsa)
- plaua: marker via orthology, IEA based on PLAU (Hsa)
- plaub: marker via orthology, IEA based on PLAU (Hsa)
- prf1.1: implicated via orthology, IEA based on Prf1 (Rno)
- prf1.2 (perforin 1.2): implicated via orthology, IEA based on Prf1 (Rno)
- prf1.3: implicated via orthology, IEA based on Prf1 (Rno)
- prf1.5: implicated via orthology, IEA based on Prf1 (Rno)
- prf1.6: implicated via orthology, IEA based on Prf1 (Rno)
- prf1.7: implicated via orthology, IEA based on Prf1 (Rno)
- prf1.9: implicated via orthology, IEA based on Prf1 (Rno)
- prmt3: marker via orthology, IEA based on Prmt3 (Rno)
- prmt5: marker via orthology, IEA based on Prmt5 (Rno)
- prnpa: implicated via orthology, IEA based on PRNP (Hsa)
- proca: implicated via orthology, IEA based on PROC (Hsa)
- ptgs2a: marker via orthology, IEA based on Ptgs2 (Rno) | implicated via orthology, IEA based on PTGS2 (Hsa)
- ptgs2b: marker via orthology, IEA based on Ptgs2 (Rno) | implicated via orthology, IEA based on PTGS2 (Hsa)
- rhoaa: marker via orthology, IEA based on Rhoa (Rno)
- rhoab: marker via orthology, IEA based on Rhoa (Rno)
- rhoac: marker via orthology, IEA based on Rhoa (Rno)
- rhoca: marker via orthology, IEA based on Rhoa (Rno)
- rhocb: marker via orthology, IEA based on Rhoa (Rno)
- rnasel2: marker via orthology, IEA based on ANG (Hsa)
- rnasel3 (ribonuclease like 3): marker via orthology, IEA based on ANG (Hsa)
- runx3: implicated via orthology, IEA based on Runx3 (Mmu)
- serpina1 (serpin peptidase inhibitor, clade A (alpha-1 antiproteinase, antitrypsin), member 1): marker via orthology, IEA based on Serpina1 (Rno)
- serpina1l: marker via orthology, IEA based on Serpina1 (Rno)
- serpine1: marker via orthology, IEA based on Serpine1 (Rno); IEA based on SERPINE1 (Hsa) | implicated via orthology, IEA based on SERPINE1 (Hsa)
- serpine2: implicated via orthology, IEA based on SERPINE2 (Hsa)
- sftpba: marker via orthology, IEA based on SFTPB (Hsa), Sftpb (Rno)
- sftpbb (surfactant protein Bb): marker via orthology, IEA based on SFTPB (Hsa)
- si:busm1-194e12.8: implicated via orthology, IEA based on HLA-DQA1 (Hsa); IEA based on HLA-DPA1 (Hsa), HLA-DQA2 (Hsa), HLA-DRA (Hsa)
- si:cabz01093077.1: implicated via orthology, IEA based on CCR3 (Hsa) | marker via orthology, IEA based on CCR3 (Hsa), Ccr8 (Rno)
- si:ch211-114c12.5 (si:ch211-114c12.5): implicated via orthology, IEA based on MEFV (Hsa)
- si:ch211-226m16.2: implicated via orthology, IEA based on CHI3L1 (Hsa)
- si:ch73-208g10.1: marker via orthology, IEA based on Icam1 (Rno)
- si:ch73-54f23.4: implicated via orthology, IEA based on MEFV (Hsa)
- si:dkey-219e21.2: implicated via orthology, IEA based on MEFV (Hsa)
- si:dkey-30c15.12: implicated via orthology, IEA based on CDH1 (Hsa)
- si:dkey-63b1.1: implicated via orthology, IEA based on BDKRB2 (Hsa); IEA based on BDKRB2 (Hsa), Bdkrb2 (Rno) | marker via orthology, IEA based on BDKRB2 (Hsa)
- si:dkey-78a14.4: implicated via orthology, IEA based on NAT2 (Hsa)
- si:dkey-78a14.5: implicated via orthology, IEA based on NAT2 (Hsa)
- si:rp71-1f1.5: implicated via orthology, IEA based on NAT2 (Hsa)
- si:zfos-411a11.2: marker via orthology, IEA based on CYP2E1 (Hsa)
- slc18a3a: marker via orthology, IEA based on Slc18a3 (Rno)
- slc18a3b: marker via orthology, IEA based on Slc18a3 (Rno)
- slc22a2: marker via orthology, IEA based on Slc22a1 (Rno)
- slc6a4a: implicated via orthology, IEA based on SLC6A4 (Hsa)
- slc6a4b: implicated via orthology, IEA based on SLC6A4 (Hsa)
- socs1a: implicated via orthology, IEA based on SOCS1 (Hsa)
- socs1b: implicated via orthology, IEA based on SOCS1 (Hsa)
- sod2: implicated via orthology, IEA based on SOD2 (Hsa)
- stat1a: marker via orthology, IEA based on Stat4 (Rno)
- stat6: marker via orthology, IEA based on Stat6 (Rno)
- tab1: implicated via orthology, IEA based on TAB1 (Hsa)
- tac1: marker via orthology, IEA based on TAC1 (Hsa)
- tacr1a: marker via orthology, IEA based on TACR1 (Hsa), Tacr1 (Rno)
- tacr1b: marker via orthology, IEA based on TACR1 (Hsa), Tacr1 (Rno)
- tacr2: implicated via orthology, IEA based on TACR2 (Hsa)
- tap1: implicated via orthology, IEA based on TAP1 (Hsa)
- tbx21: marker via orthology, IEA based on Tbx21 (Rno) | implicated via orthology, IEA based on TBX21 (Hsa), Tbx21 (Mmu), Tbx21 (Rno)
- tbxa2r: implicated via orthology, IEA based on TBXA2R (Hsa)
- tgfb1a: implicated via orthology, IEA based on TGFB1 (Hsa) | marker via orthology, IEA based on TGFB1 (Hsa), Tgfb1 (Rno)
- tgfb1b (transforming growth factor, beta 1b): implicated via orthology, IEA based on TGFB1 (Hsa)
- thbd (thrombomodulin): implicated via orthology, IEA based on THBD (Hsa)
- timd4: implicated via orthology, IEA based on TIMD4 (Hsa)
- tlr1: implicated via orthology, IEA based on TLR1 (Hsa), TLR10 (Hsa), TLR6 (Hsa)
- tlr2: implicated via orthology, IEA based on TLR2 (Hsa)
- tlr3: marker via orthology, IEA based on TLR3 (Hsa) | implicated via orthology, IEA based on TLR3 (Hsa), Tlr3 (Rno)
- tlr4ba: implicated via orthology, IEA based on TLR4 (Hsa)
- tlr7: implicated via orthology, IEA based on TLR7 (Hsa)
- tlr8a: implicated via orthology, IEA based on TLR8 (Hsa)
- tlr8b (toll-like receptor 8b): implicated via orthology, IEA based on TLR8 (Hsa)
- tlr9: implicated via orthology, IEA based on TLR9 (Hsa) | marker via orthology, IEA based on TLR9 (Hsa)
- tnca: implicated via orthology, IEA based on TNC (Hsa)
- tncb: implicated via orthology, IEA based on TNC (Hsa)
- tnfa (tumor necrosis factor a (TNF superfamily, member 2)): implicated via orthology, IEA based on LTA (Hsa), TNF (Hsa) | marker via orthology, IEA based on TNF (Hsa), Tnf (Rno)
- tnfb: implicated via orthology, IEA based on LTA (Hsa), TNF (Hsa) | marker via orthology, IEA based on TNF (Hsa)
- trpa1a: marker via orthology, IEA based on Trpa1 (Rno)
- trpa1b: marker via orthology, IEA based on Trpa1 (Rno)
- ucn1: marker via orthology, IEA based on Ucn (Rno)
- uts2a: marker via orthology, IEA based on UTS2 (Hsa), Uts2 (Rno)
- uts2b: marker via orthology, IEA based on UTS2 (Hsa), Uts2 (Rno)
- vdra: implicated via orthology, IEA based on VDR (Hsa)
- vdrb: implicated via orthology, IEA based on VDR (Hsa)
- vegfaa: marker via orthology, IEA based on VEGFA (Hsa)
- vegfab (vascular endothelial growth factor Ab): marker via orthology, IEA based on VEGFA (Hsa)
- vipb: implicated via orthology, IEA based on Vip (Rno)
- zgc:101040: implicated via orthology, IEA based on NAT2 (Hsa)
- zgc:103601: implicated via orthology, IEA based on NAT2 (Hsa)
- zgc:123107: implicated via orthology, IEA based on HLA-DPA1 (Hsa), HLA-DQA2 (Hsa), HLA-DRA (Hsa); IEA based on HLA-DQA1 (Hsa)
- zgc:174904: marker via orthology, IEA based on CD209 (Hsa)
- zgc:194990: implicated via orthology, IEA based on MEFV (Hsa)

Further genes annotated to more specific terms (41):
bcl2a cacng6a cacng6b cxcl8a cxcl8b.1 fancc faslg hlx1 hsp70.1 hsp70.3 hsp70l hspa1b ifngr2 il7r lrrc3ca lrrc3cb nfkbiaa nfkbiab pgap3 pkdcca ppiaa ppiab ppifa ptger2a ptger2b
ptger3 ptger4a ptger4b ptger4c ptgfr ptgir rcbtb1 roraa rorab sema3d stip1 tap2a tap2c tap2t trpv1 wdr36

Disease: asthma
A bronchial disease that is characterized by chronic inflammation and narrowing of the airways, which is caused by a combination of environmental and genetic factors. The disease has symptom recurring periods of wheezing (a whistling sound while breathing), has symptom chest tightness, has symptom shortness of breath, has symptom mucus production and has symptom coughing.
Identifier: DOID:2841
Synonyms: AS1; asthmas; bronchial asthma
Parent terms: is a respiratory allergy; is a bronchial disease; is a obstructive lung disease
Child terms with annotated genes: chronic asthma (111); acute asthma (8)
